GO term: 3-demethoxyubiquinol 3-hydroxylase activity
Species: Schizosaccharomyces pombe
Database: Gene Ontology annotations
Description: Catalysis of the reaction: a 6-methoxy-3-methyl-2-all-trans-polyprenyl-1,4-benzoquinol + donor-H2 + O2 = acceptor + a 3-demethylubiquinol + H2O.
Identifier: GO:0008682
Parent terms: is a monooxygenase activity; is a oxidoreductase activity, acting on paired donors, with incorporation or reduction of molecular oxygen
Aspect: molecular function
Evidence codes: EXP inferred from experiment; IEA electronic annotation

Genes annotated directly (1):
- coq7 (ubiquinone biosynthesis protein Coq7): enables, EXP PMID:18808426; IEA
